Disease: Colonic Neoplasms
Species: Homo sapiens
Database: Comparative Toxicogenomics Database
Identifier: MESH:D003110

Marker or mechanism genes (152):
- MMP7: PMID 15059925
- NOX4: PMID 20715105
- NOS2: PMID 16105666, 21081470
- MAOB: PMID 15059925
- ITGA7: PMID 15059925
- VEGFA: PMID 18987561
- ALOX12B: PMID 30258081
- GAST: PMID 3952654
- GCG (glucagon): PMID 22323126
- PRR5-ARHGAP8 (PRR5-ARHGAP8 readthrough): PMID 25279216
- UMPS: PMID 18652704
- BIRC5: PMID 16224667, 19147571
- CBR1: PMID 21056497
- TP53: PMID 17075118, 17192441, 26192916
- MUTYH: PMID 25030372
- SRC: PMID 14569062
- TCF19: PMID 15059925
- SH3KBP1: PMID 15059925
- RFC1: PMID 18926688
- SERPINB5 (serpin family B member 5): PMID 15059925
- CCND1: PMID 18283038, 19147571, 21081470, 21188121
- SLCO1B3: PMID 22326869, 25625007
- IL1RN: PMID 18987561
- DMBT1: PMID 15059925
- MKI67: PMID 19028472
- KDM5B: PMID 25043185
- CCND2: PMID 15059925
- S100A4: PMID 21685359
- IL32: PMID 25279216
- HSPA2: PMID 15059925
- HSPB1: PMID 15059925
- XAF1: PMID 15843754, 17087954
- CKM: PMID 15059925
- BECN1: PMID 20876807
- HMGCS2: PMID 15059925, 27816970
- FBP1 (fructose-bisphosphatase 1): PMID 22039417
- PLCB1: PMID 15059925
- TRMT11: PMID 30705370
- CRYAB: PMID 15059925
- SLC19A1: PMID 15705887
- STAT3: PMID 19028472
- CDKN1A: PMID 20876807
- ID3: PMID 15059925
- TGFBR2: PMID 7761852
- GRIK2: PMID 30705370
- NOX1: PMID 20715105
- MEP1A: PMID 15059925
- POLB: PMID 25030372
- RCOR1 (REST corepressor 1): PMID 25043185
- DEFAL1: PMID 15059925
- CACNA2D1: PMID 15059925
- JUN: PMID 12628520, 18283038
- NDRG2: PMID 15059925
- RELA: PMID 20715105
- BAP1 (BRCA1 associated deubiquitinase 1): PMID 25231345
- RECK: PMID 17443689
- PTGS2 (prostaglandin-endoperoxide synthase 2): PMID 12189188, 17667525, 21081470
- LPL: PMID 15059925
- NOTCH1: PMID 19147571
- PLXDC1: PMID 39267413
- GAP43: PMID 15059925
- DEFA5: PMID 15844706
- IGFBP1: PMID 15059925
- TYMP: PMID 18652704
- YBX1: PMID 28077578
- CCR5 (C-C motif chemokine receptor 5): PMID 36346222
- ITIH4: PMID 25200834
- MMP9: PMID 15725655
- MIR98: PMID 27270317
- SULT1A1: PMID 15059925
- SOD2: PMID 25279216
- MMP12: PMID 15059925
- TAGLN: PMID 15059925
- RHOJ: PMID 15059925
- BCL2 (BCL2 apoptosis regulator): PMID 10223192, 17404573, 19147571
- ACTA2: PMID 15059925
- SLC2A1: PMID 11953883
- PCNA: PMID 19028472, 19723570
- DNMT1 (DNA methyltransferase 1): PMID 19723570
- ASCL2: PMID 15059925
- CCR1: PMID 36346222
- A2M: PMID 15059925
- MIR223: PMID 29660302
- KDM1A: PMID 25043185
- KRAS: PMID 10813127, 12800193, 12839936, 17192441, 18372904
- F5: PMID 25200834
- CXCL10: PMID 15059925
- LEP: PMID 17354198
- CYP26A1: PMID 16885356
- SLC22A1: PMID 15059925
- ALOX5: PMID 14569062, 18927292, 30258081
- MLH1: PMID 25043185
- MTHFR: PMID 16284371
- PROM1: PMID 21188121
- TP53BP1: PMID 30705370
- EIF3I: PMID 24056964
- FZD2: PMID 21188121
- NFKB1 (nuclear factor kappa B subunit 1): PMID 19028472, 20715105
- ICAM1: PMID 16497620, 7902311
- FOLR1: PMID 15705887, 18926688
- CDX2: PMID 29439001
- TNFRSF10A: PMID 17075118
- CCL20: PMID 15059925
- CTNNB1: PMID 12628520, 12800193, 14507667, 15459021, 17404573
- EGFR: PMID 14569062, 25200834
- PARP4: PMID 16204055
- CP: PMID 23792645
- SLC16A1: PMID 11953883
- RATNP-3B: PMID 15059925
- TNF: PMID 12842827, 19028472
- TYMS: PMID 15355913, 16284371, 16609021, 18192902, 18652704
- MTOR: PMID 30705370
- TCF7L2: PMID 21383188
- CCAT1: PMID 26752646
- ERBB2: PMID 11222871
- HNF1B: PMID 39887605
- SERTAD1: PMID 18097604
- APC: PMID 10383901, 12034317, 17192441, 24431404, 25200834
- BAX: PMID 17404573
- BAK1 (BCL2 antagonist/killer 1): PMID 18349538
- BRD4: PMID 26752646
- MACIR (macrophage immunometabolism regulator): PMID 30705370
- GSTM5: PMID 15059925
- USP39: PMID 34822033
- ACTG2: PMID 15059925
- DEFA24: PMID 15059925
- EOMES: PMID 27539959
- S100A9: PMID 15059925
- MECOM: PMID 23770046
- KCNH2: PMID 16086867
- ATP7A: PMID 17510416
- DPYD: PMID 18652704
- CCL3 (C-C motif chemokine ligand 3): PMID 36346222
- SLC5A8: PMID 15090606, 16670197
- IL1B: PMID 15059925, 18987561, 19028472
- PCP4: PMID 15059925
- ODC1: PMID 12810952
- WT1: PMID 14961577
- CCNH (cyclin H): PMID 30705370
- TNFRSF9 (TNF receptor superfamily member 9): PMID 25279216
- ALDH1B1: PMID 25641190
- HES1: PMID 19147571
- GUCY1A1: PMID 15059925
- IGF2: PMID 15057734
- TPM3: PMID 19369484
- LEF1 (lymphoid enhancer binding factor 1): PMID 21188121
- AXIN2: PMID 21188121
- SPARC: PMID 17397030
- PRKN: PMID 19946270
- MYC: PMID 12189186, 15059925, 18283038, 21081470
- LRG1: PMID 25200834
- LGR5: PMID 21188121

Therapeutic target genes (11):
- BIRC5 (baculoviral IAP repeat containing 5): PMID 16224667, 19147571
- IFNG (interferon gamma): PMID 10866311
- LTF (lactotransferrin): PMID 12079509
- MAP2K6 (mitogen-activated protein kinase kinase 6): PMID 15037631
- MCM2 (minichromosome maintenance complex component 2): PMID 23770000
- OXT (oxytocin/neurophysin I prepropeptide): PMID 8647655
- PPARG (peroxisome proliferator activated receptor gamma): PMID 20540935
- PTP4A3 (protein tyrosine phosphatase 4A3): PMID 23555575
- RNF34 (ring finger protein 34): PMID 16270526
- TNF (tumor necrosis factor): PMID 12842827, 19028472
- TNFSF10 (TNF superfamily member 10): PMID 15993848
